Organism: Mus musculus
Source: Gene Ontology annotations
Aspect: biological process
Evidence codes: IDA direct assay

Genes annotated directly (1):
- Ptpn22 (protein tyrosine phosphatase, non-receptor type 22 (lymphoid)): involved in, IDA PMID:16938887

GO term: phosphoanandamide dephosphorylation
The process of removing one or more phosphate groups from a phosphorylated anandamide.
Identifier: GO:0035644
Parent terms: is a dephosphorylation
